PE(22:1(13Z)/20:5(5Z,8Z,11Z,14Z,17Z))
Homo sapiens, Harmonizome dataset HMDB Metabolites of Enzymes

Link: http://www.hmdb.ca/metabolites/HMDB09533
Set type: metabolite
Association: protein-metabolite associations by manual literature curation
Measurement: association by literature curation

Genes (42):
ATP8A2, ATP10B, ATP11C, PLTP, SELENOI, PLA2G4B, ATP8B3, ATP8B2, CEPT1, PLA2G4A, ATP10D, PLA2G2D, PLA2G1B, ATP11A, PLSCR4, PLA2G6, PEBP1, PISD, NAPEPLD, PLA2G2F, ATP10A, PEMT, ATP11B, PLSCR5, PLD4,
PLA2G2E, ATP9A, ATP8B1, PEBP4, PLD3, ATP8A1, PLD2, PLSCR1, PLD1, PLSCR3, ABHD4, PLA2G10, PLA2G5, ATP8B4, PLA2G12B, PLSCR2, PLA2G3
